SB-222516
Homo sapiens, Probes & Drugs

Targets (4):
- MAPK14 (mitogen-activated protein kinase 14): biochemical pActivity 5.72
- MAPK11 (mitogen-activated protein kinase 11): biochemical pActivity 5.72
- MAPK12 (mitogen-activated protein kinase 12): biochemical pActivity 5.72
- MAPK13 (mitogen-activated protein kinase 13): biochemical pActivity 5.72
